Organism: Homo sapiens
Source: Harmonizome dataset CCLE Cell Line Proteomics
Set type: cell line
Association: gene-cell line associations by differential expression of genes across cell lines
Measurement: protein expression by mass spectrometry

Genes (312):
GON4L, MBIP, ZBTB40, PAXIP1, FOXRED1, KYNU, ADSS1, KIF1C, COMMD8, FBXL15, GGNBP2, SMURF2, ITCH, RPE, C3, S100P, GMPPA, STK16, DHX35, PTRH2, LRP12, UBFD1, MLLT3, ZBED1, STAG1,
COL18A1, ZCCHC9, FST, ACP3, CLDN6, CEP295, KMT2A, P4HTM, APC2, NUCB2, NSMCE3, CPE, CIB1, ACP5, MBL2, MYO18A, COL14A1, GMPR2, DYNC1I2, TRAPPC5, DTWD2, POLR3D, CRACD, RASEF, GLRX2,
NEURL4, TMEM181, ARPP19, ALDH18A1, TUBGCP3, TMEM62, RPS19, GLUL, RBBP6, GFOD1, PPCDC, DHRS4L1, TMEM209, IFT20, PTDSS2, ZNF746, KIF7, SRRM2, ERCC8, MTFR1, KRT2, ANKFY1, THAP12, PPWD1, SLC35A3,
PARVB, FAAP100, CCDC50, ZNF177, LIMK2, RNF135, SZT2, FLYWCH1, TPP1, ALAS1, GLUD2, ATXN7L3, AZF1, RMI1, CPNE8, CAD, DLAT, GOLGA2, ALKBH8, TSC2, GNAS, CEP170, UROD, JOSD1, NEU1,
SMG9, YWHAH, SND1, ERN1, NR5A1, ALG11, NCK2, IFT25, ALG14, NUDT6, ALDH3A2, AIFM1, NRDC, CTNND1, IKZF5, B3GNT2, CA12, MLX, GTSE1, CD81, QSOX1, VPS35, ATG14, RPA2, HCCS,
ZC3H10, GTSF1, PTPN1, RXRB, PDE6D, MICALL1, LAMA5, PUF60, C1QBP, CENPM, POU2F1, DXO, KIF18B, GEMIN7, RBM4B, RNF149, ZNHIT6, LRRC59, SMN1, TGS1, GTF2A2, HTATIP2, TMEM63A, DHODH, PMM1,
DAP3, SPECC1L, NDUFA6, TAB2, NOCT, ZNF280C, MATR3, DBT, CLSTN1, NUP133, BABAM1, DCP1A, TMPO, ABHD17A, PES1, DCAF1, TASOR, RBM39, COP1, POLR3K, RAP1GDS1, GRHL1, RNASEL, FBN2, G3BP1,
DDX11, DPH1, SLC29A2, ESPL1, RPS9, ADD1, NDUFB7, PLEKHB2, IVL, SULT2B1, SAP18, TCF7L2, UNC93B1, ENTR1, FAHD2B, DCUN1D3, SF3B4, NT5DC3, UBQLN3, DCPS, ZNF629, CPPED1, ANXA1, ATP6V0A2, CASP3,
PAN2, HDAC1, MAP4K4, TGFB1I1, KCNN4, GID4, RPL18A, L3HYPDH, KIF20A, HGFAC, COTL1, EIF3F, NFIB, STARD7, NDUFB6, ATP8B1, TSR2, VPS37A, PJA2, PMPCA, UBXN1, TMC4, PCBD2, TBP, VTI1A,
SIKE1, CC2D1A, H1-3, GSTT1, CDPF1, ARHGAP32, H2BC11, RAB7A, RNF168, DNMT1, SPTBN1, COPS8, RPL13A, THNSL1, POLG, RNASEH1, STMN3, TTC17, HIP1, VPS26B, CA1, HIBADH, CCDC85B, LIG1, CAB39,
TAB1, ZNF787, SQLE, NUDT19, RRP8, SERPINA3, RUFY1, RBM5, MDC1, NUP155, SUGP1, CYP2S1, SLC30A6, NFIA, TBC1D2B, EIF4A2, INPP5D, F11R, ACTMAP, ENDOG, MDH1, TARS2, UHRF2, MAPRE2, RPL6,
TMEM184C, RAB8A, AP4B1, DNAJB14, CHEK1, PSMC4, LRRC7, SPTBN2, RPL36AL, FKBP7, KRT82, SEMA4C, ARMC1, NUP54, GALT, LSM14A, TFPI, COASY, TAF4, DOCK8, CCDC117, FAM185A, OTULIN, AP1S2, PIK3R2,
ZFTRAF1, RNMT, GPSM1, MINDY1, SNRNP200, PIK3C2A, DENND4C, PURA, SAAL1, SLC12A4, IGKC, NHP2

Gene set: TE1_OESOPHAGUS
Esophageal Squamous Cell Carcinoma cell line (Cancer Cell Line Encyclopedia)
Link: https://depmap.org/portal/cell_line/TE1_OESOPHAGUS
